Prospore contractile ring
Homo sapiens, Enrichr library Jensen COMPARTMENTS

Set type: proteins located in a subcellular compartment
Resource: http://compartments.jensenlab.org/

Genes (93):
- WAS (WASP actin nucleation promoting factor)
- SKP1 (S-phase kinase associated protein 1)
- CALM3 (calmodulin 3)
- ZNF787 (zinc finger protein 787)
- OPRM1 (opioid receptor mu 1)
- CLPX (caseinolytic mitochondrial matrix peptidase chaperone subunit X)
- PSTPIP1 (proline-serine-threonine phosphatase interacting protein 1)
- REEP5 (receptor accessory protein 5)
- MAP4 (microtubule associated protein 4)
- UBE2K (ubiquitin conjugating enzyme E2 K)
- GRIK4 (glutamate ionotropic receptor kainate type subunit 4)
- CALM1 (calmodulin 1)
- PIEZO1 (piezo type mechanosensitive ion channel component 1 (Er blood group))
- PLK1 (polo like kinase 1)
- RHOA (ras homolog family member A)
- RAP2B (RAP2B, member of RAS oncogene family)
- CHFR (checkpoint with forkhead and ring finger domains)
- PFN1 (profilin 1)
- RTN1 (reticulon 1)
- PTPA (protein phosphatase 2 phosphatase activator)
- KIF4A (kinesin family member 4A)
- PXN (paxillin)
- RINT1 (RAD50 interactor 1)
- S1PR2 (sphingosine-1-phosphate receptor 2)
- RPL3 (ribosomal protein L3)
- CALM2 (calmodulin 2)
- TMOD4 (tropomodulin 4)
- MYH2 (myosin heavy chain 2)
- ARHGEF11 (Rho guanine nucleotide exchange factor 11)
- EIF2AK4 (eukaryotic translation initiation factor 2 alpha kinase 4)
- TJP2 (tight junction protein 2)
- DCP2 (decapping mRNA 2)
- PMCH (pro-melanin concentrating hormone)
- F11R (F11 receptor)
- SEPTIN2 (septin 2)
- XK (X-linked Kx blood group antigen, Kell and VPS13A binding protein)
- NUMB (NUMB endocytic adaptor protein)
- MYL9 (myosin light chain 9)
- PSD (pleckstrin and Sec7 domain containing)
- ASPSCR1 (ASPSCR1 tether for SLC2A4, UBX domain containing)
- FBXW7 (F-box and WD repeat domain containing 7)
- SCCPDH (saccharopine dehydrogenase (putative))
- MYLK3 (myosin light chain kinase 3)
- RACGAP1 (Rac GTPase activating protein 1)
- ROCK1 (Rho associated coiled-coil containing protein kinase 1)
- UBE2D2 (ubiquitin conjugating enzyme E2 D2)
- FMNL1 (formin like 1)
- ARPC1A (actin related protein 2/3 complex subunit 1A)
- OCRL (OCRL inositol polyphosphate-5-phosphatase)
- CDC42 (cell division cycle 42)
- PLEK (pleckstrin)
- MID2 (midline 2)
- TJP1 (tight junction protein 1)
- RFX1 (regulatory factor X1)
- OCLN (occludin)
- CGN (cingulin)
- MAPK14 (mitogen-activated protein kinase 14)
- PPP1R7 (protein phosphatase 1 regulatory subunit 7)
- ANLN (anillin, actin binding protein)
- ZWILCH (zwilch kinetochore protein)
- ARHGAP35 (Rho GTPase activating protein 35)
- CDC7 (cell division cycle 7)
- CFL1 (cofilin 1)
- CDK1 (cyclin dependent kinase 1)
- TMEM63C (transmembrane protein 63C)
- FMN1 (formin 1)
- MYLK (myosin light chain kinase)
- MSN (moesin)
- CLPP (caseinolytic mitochondrial matrix peptidase proteolytic subunit)
- NRG2 (neuregulin 2)
- DYRK1A (dual specificity tyrosine phosphorylation regulated kinase 1A)
- CDC14A (cell division cycle 14A)
- SIDT1 (SID1 transmembrane family member 1)
- HLA-DMA (major histocompatibility complex, class II, DM alpha)
- TMTC1 (transmembrane O-mannosyltransferase targeting cadherins 1)
- PLK4 (polo like kinase 4)
- TJP3 (tight junction protein 3)
- CEP152 (centrosomal protein 152)
- FBXO6 (F-box protein 6)
- WIPF1 (WAS/WASL interacting protein family member 1)
- CDC5L (cell division cycle 5 like)
- ZW10 (zw10 kinetochore protein)
- ROCK2 (Rho associated coiled-coil containing protein kinase 2)
- DNM2 (dynamin 2)
- ARF3 (ARF GTPase 3)
- RDX (radixin)
- SEPTIN7 (septin 7)
- CD248 (CD248 molecule)
- TRIP10 (thyroid hormone receptor interactor 10)
- MYL2 (myosin light chain 2)
- ECT2 (epithelial cell transforming 2)
- EVL (Enah/Vasp-like)
- PPL (periplakin)
